Ganglioside GD1a (d18:0/20:0)
Homo sapiens, Harmonizome dataset HMDB Metabolites of Enzymes

Link: http://www.hmdb.ca/metabolites/HMDB11783
Set type: metabolite
Association: protein-metabolite associations by manual literature curation
Measurement: association by literature curation

Genes (39):
- CD1D (CD1d molecule)
- NPC2 (NPC intracellular cholesterol transporter 2)
- PIGW (phosphatidylinositol glycan anchor biosynthesis class W)
- PLEKHA8 (pleckstrin homology domain containing A8)
- PIGL (phosphatidylinositol glycan anchor biosynthesis class L)
- PIGS (phosphatidylinositol glycan anchor biosynthesis class S)
- LBP (lipopolysaccharide binding protein)
- PLEKHA8P1 (pleckstrin homology domain containing A8 pseudogene 1)
- PIGB (phosphatidylinositol glycan anchor biosynthesis class B)
- PIGX (phosphatidylinositol glycan anchor biosynthesis class X)
- B3GNT5 (UDP-GlcNAc:betaGal beta-1,3-N-acetylglucosaminyltransferase 5)
- CD1E (CD1e molecule)
- PIGY (phosphatidylinositol glycan anchor biosynthesis class Y)
- PIGK (phosphatidylinositol glycan anchor biosynthesis class K)
- CD1B (CD1b molecule)
- PIGA (phosphatidylinositol glycan anchor biosynthesis class A)
- GM2A (ganglioside GM2 activator)
- PIGV (phosphatidylinositol glycan anchor biosynthesis class V)
- PIGM (phosphatidylinositol glycan anchor biosynthesis class M)
- CD1A (CD1a molecule)
- PIGN (phosphatidylinositol glycan anchor biosynthesis class N)
- PIGO (phosphatidylinositol glycan anchor biosynthesis class O)
- B3GALT5 (beta-1,3-galactosyltransferase 5)
- GBGT1 (globoside alpha-1,3-N-acetylgalactosaminyltransferase 1 (FORS blood group))
- GPAA1 (glycosylphosphatidylinositol anchor attachment 1)
- PIGP (phosphatidylinositol glycan anchor biosynthesis class P)
- PIGC (phosphatidylinositol glycan anchor biosynthesis class C)
- GLTPD2 (glycolipid transfer protein domain containing 2)
- PIGQ (phosphatidylinositol glycan anchor biosynthesis class Q)
- GBA2 (glucosylceramidase beta 2)
- PIGZ (phosphatidylinositol glycan anchor biosynthesis class Z (Gwada blood group))
- CPTP (ceramide-1-phosphate transfer protein)
- CD1C (CD1c molecule)
- PIGH (phosphatidylinositol glycan anchor biosynthesis class H)
- PIGT (phosphatidylinositol glycan anchor biosynthesis class T)
- GLTP (glycolipid transfer protein)
- PIGU (phosphatidylinositol glycan anchor biosynthesis class U)
- PIGG (phosphatidylinositol glycan anchor biosynthesis class G (EMM blood group))
- PIGF (phosphatidylinositol glycan anchor biosynthesis class F)
